Organism: Homo sapiens
Source: Gene Ontology annotations
Aspect: molecular function
Evidence codes: IDA direct assay; IEA electronic annotation; IMP mutant phenotype

Genes annotated directly (1):
- ALDH18A1 (aldehyde dehydrogenase 18 family member A1): enables, IDA PMID:11092761; IMP PMID:26297558; IEA

GO term: glutamate 5-kinase activity
Catalysis of the reaction: L-glutamate + ATP = L-glutamyl 5-phosphate + ADP + H+.
Identifier: GO:0004349
Parent terms: is a phosphotransferase activity, carboxyl group as acceptor; is a amino acid kinase activity
